Organism: Homo sapiens
Source: Probes & Drugs

Targets (4):
- WEE1 (WEE1 G2 checkpoint kinase): biochemical pActivity 8.05
- CCNB1 (cyclin B1): cellular pActivity 6.19
- CHEK1 (checkpoint kinase 1): biochemical pActivity 6.77
- CDK1 (cyclin dependent kinase 1): cellular pActivity 6.6

Compound: PD081494
